S-(hydroxymethyl)glutathione dehydrogenase (NADP+) activity
Arabidopsis thaliana, Gene Ontology annotations

Catalysis of the reaction: S-(hydroxymethyl)glutathione + NADP+ = S-formylglutathione + NADPH + H+.

Identifier: GO:0106321
Parent terms: is a S-(hydroxymethyl)glutathione dehydrogenase [NAD(P)+] activity
Aspect: molecular function
Evidence codes: EXP inferred from experiment; IEA electronic annotation

Genes annotated directly (1):
- HOT5 (GroES-like zinc-binding dehydrogenase family protein): enables, EXP PMID:12913179; EXP PMID:8944774; IEA

Genes annotated directly: enables, IEA (7):
- AT5G42250 (Zinc-binding alcohol dehydrogenase family protein)
- AT4G22110 (GroES-like zinc-binding dehydrogenase family protein)
- AT1G22430 (GroES-like zinc-binding dehydrogenase family protein)
- AT1G64710 (GroES-like zinc-binding alcohol dehydrogenase family protein)
- AT1G22440 (Zinc-binding alcohol dehydrogenase family protein)
- AT1G32780 (GroES-like zinc-binding dehydrogenase family protein)
- AT5G24760 (GroES-like zinc-binding dehydrogenase family protein)
